Organism: Homo sapiens
Source: Probes & Drugs

Targets (6):
- CA2 (carbonic anhydrase 2): biochemical pActivity 8.16
- CA14 (carbonic anhydrase 14): biochemical pActivity 7.62
- CA7 (carbonic anhydrase 7): biochemical pActivity 8.17
- CA9 (carbonic anhydrase 9): biochemical pActivity 7.48
- CA1 (carbonic anhydrase 1): biochemical pActivity 7.3
- CA12 (carbonic anhydrase 12): biochemical pActivity 8.64

Compound: PD180652
